Organism: Macaca mulatta
Source: Gene Ontology annotations
Aspect: molecular function
Evidence codes: IBA biological aspect of ancestor; IEA electronic annotation

Genes annotated directly (2):
- DAO: enables, IBA; IEA
- DDO: enables, IEA

GO term: D-amino-acid oxidase activity
Catalysis of the reaction: a D-alpha-amino acid + H2O + O2 = a 2-oxocarboxylate + H2O2 + NH4+.
Identifier: GO:0003884
Parent terms: is a primary methylamine oxidase activity
Child terms with annotated genes: D-aspartate oxidase activity (1); glycine oxidase activity (1); D-glutamate oxidase activity (1)
